Organism: Schizosaccharomyces pombe
Source: Gene Ontology annotations
Aspect: molecular function
Evidence codes: IBA biological aspect of ancestor; IDA direct assay; IEA electronic annotation

Genes annotated directly (2):
- dea2: enables, IDA PMID:14643670; IDA PMID:18673302; IEA; IBA
- SPOM_SPBC1683.02: enables, IEA; IBA

GO term: adenine deaminase activity
Catalysis of the reaction: adenine + H+ + H2O = hypoxanthine + NH4+.
Identifier: GO:0000034
Parent terms: is a hydrolase activity, acting on carbon-nitrogen (but not peptide) bonds, in cyclic amidines; is a deaminase activity
